Gene list: MDA-MB-468
Species: Homo sapiens
Database: Harmonizome dataset Klijn et al., Nat. Biotechnol., 2015 Cell Line Gene Expression Profiles
Set type: cell line
Association: gene-cell line associations by differential expression of gene across cell lines
Measurement: gene expression by RNA-seq

High expression (804):
LANCL2, SLC44A2, TEP1, MAST2, ZNF713, ATP6V1B1, NOTCH3, ATG4D, UPF3B, RAVER1, FBXL12, CCHCR1, PIN1, QSER1, AP1M2, RHBDL2, PSPH, EGFR, NDC80, GRHL1, HNRNPUL2, CDC37, RNF38, CD82, MTF1,
FDX2, DNMT1, MELK, TYK2, CEP192, TLE3, ZNF846, CCT6A, VOPP1, HIPK3, PRKACA, MRPL4, SEC61G, KEAP1, PIGO, SLC10A3, CDC42BPG, KRI1, FANCG, MAGI3, MIR1181, RGP1, SMG9, GRAMD2A, SLC4A11,
AMOT, TRMT2B, HNRNPUL2-BSCL2, ZNF404, STX10, CHCHD2, DDR1, EIF3G, SUSD2, CMYA5, ARHGEF39, CAMK2G, TEAD3, RALBP1, MSMP, NSDHL, SAP30L, ZBTB5, PPAN-P2RY11, PPAN, TRIM38, USP24, UPF1, RARRES1, GRTP1,
API5, TRMT10B, LINC01278, TRIM39, TRIM26, NIPSNAP2, CNOT12, FAM3A, BRWD1, TTK, P2RY11, CNKSR1, IRAK1, UBL4A, C6orf136, MECP2, ARHGEF37, CDCA8, CLTA, MRPS17, NAPG, C1orf122, KCNN4, HMGN1, PADI2,
ZNF76, BAG6, BRCC3, FBXO3, CCDC97, TRIM39-RPP21, SUMF2, FMR1-AS1, MTM1, PDHX, SON, C1orf159, DCAF10, SPIN4, AK4, EMD, NFYC, KIF20A, DTX4, HTATSF1, DONSON, PARP2, WRNIP1, PPP4R1, ABHD8,
MRPL49, TECR, DHX16, ZSWIM4, MRI1, METTL4, PLEKHA6, MAP1S, RPP40, ARTN, PRR12, IQGAP3, CCNQ, TUBB, NACC1, TESK1, GJA9-MYCBP, SHB, CDKN2D, SYNJ1, ALDH3B2, TFCP2L1, MYCBP, QRICH2, CRABP2,
SAMD1, CD14, GREP1, RIPK4, PSMG2, PATJ, TRIM44, S1PR5, MYLK4, FMR1, ANO8, MARK2, MAP3K6, NECTIN4, PIP4P1, CSNK2B, CCDC107, CAPRIN1, DNAJC24, VCP, NSD1, HOMER3, ZMPSTE24, IER3, GBA2,
C6orf47, NFRKB, PRRC2A, ZNF283, ATMIN, ZNF45, YWHAH, CC2D1A, TPBG, KIF2C, AIRIM, YES1, KCNC4, ADPRS, SLC25A5-AS1, PTPN2, HECW2, KIF18A, PPIE, ZGLP1, OSGEP, GJA9, NR2F6, CDC20, CENPA,
DEK, LIN7C, SF3A3, PROM2, BIRC6, STRIP1, FOXC1, TMEM38A, PRPF38A, LPAR2, C6orf62, POLR1E, TRAF6, ATXN1, SEH1L, TMEM63A, GNL2, SLC22A20P, EP300, SLFNL1-AS1, SNIP1, TMEM79, CAGE1, MKNK1, WNK2,
FAM50A, ZFP91, UBL5, NDUFS5, CRPPA, VAPA, ILF3-DT, ILF3, OBSL1, SLC5A6, IMPA2, IER2, NFYC-AS1, FOXRED2, DNASE2, LARP1, CREB3, CRYBG1, ASPM, EXO5, KAT5, KXD1, BCL9L, PABPC4, MNMIP1,
TEN1-CDK3, MEAF6, PGRMC1, TLN1, FAM199X, ZNF607, SMG5, CELSR2, HOOK2, SLC6A9, IPO13, CENPN, KLHL36, PKD1L2, ADGRG4, KMT2A, SANBR, UBE2J2, WWC1, DDA1, PLAAT4, DOCK9, STOX1, IRX5, FAM111B,
KPNA6, TSC22D3, TXLNA, UPF3A, TCHP, HNRNPUL1, ZFP91-CNTF, CRACR2B, PCNX3, ZNF653, LOC100287290, ABCC10, SAT1, LINC00342, ASCC3, EIF3M, XRCC1, MIR4667, TRAPPC10, NHSL3, CDK3, NLRX1, CRISPLD2, RAB12, CRNDE,
C22orf46P, TP53I11, YIPF1, RNF144B, CKAP5, ELF3, VPS37C, LHX4, SYT12, STEEP1, PIK3R3, TTLL4, BRPF3, ENDOV, RLF, TCF7L1, IER5, WHR1, CAPN1, RAB3D, UBE2A, PUSL1, RASGRF1, HYLS1, ZNF571-AS1,
USP14, SAC3D1, RANBP9, IDH3G, DYRK1A, ACKR2, CD24, PHKG1, CEBPB, DDX39B, RHPN2, ST3GAL3, EPS8L1, SIGMAR1, CASZ1, CLCC1, PRSS27, ANKRD36C, DNM2, SCMH1, ZNF137P, PHIP, PCNT, ZNF33B, SHFL,
FBXO9, SLC25A5, RCAN1, EOLA1, PILRB, STRN, SNORA70, YJEFN3, MKNK1-AS1, CNOT6, HMGN2, ATP6V1G2-DDX39B, EXOSC3, VANGL1, APOL6, NRIP1, PLXNB2, KIF4A, STIL, SORT1, PRP4K, QTRT1, ODF2L, MIR3615, SLC45A3,
RNF115, GNE, AMH, ANKS1A, GAN, ZNF362, LOC100506257, FOXO6, SRD5A1, HLCS, GPSM2, ZNF185, RAD23A, LAGE3, ZSCAN16, ARL13A, ABCF1, HR, SP6, ARHGEF9, RFX1, CENPF, RARS2, SACK1D, SYNCRIP,
ASXL2, SRRM1, MDC1, CAT, R3HDM1, LZTS3, GALT, RSRP1, UTP11, MIGA2, HAUS7, BTN2A1, USB1, SMAD1, SSX2IP, ABTB2, CNOT1, BCAP31, DKC1, SLC12A2, ERMAP, TEN1, CAST, ATF4, FIG4,
HMGB3, LOC100507033, KMT2B, FAM193B, MOB3C, FUBP1, PLXNA3, FAM110A, TRIM41, SMYD2, ZNF778, DEPDC1, NOL7, SYDE2, C8orf33, FXYD3, ELOA, BABAM1, DCAF15, TJP3, ASF1B, TSPAN17, OSBP2, PLPP3, MCUR1,
MESP1, CIMAP2, ALX3, RDH10, APEX1, CLPTM1, PICK1, EFCAB14, CCDC34, INO80D, ALKBH3, PKP4, ANKRD12, EXPH5, KIFC1, MAPK13, CRTC1, MBNL3, FHIP1A, UCP3, LDLRAP1, ZNF701, RPP21, KRT10, GTF2H4,
TMLHE, LRRC8B, USP16, MAML2, YOD1, ARHGAP32, CORO1B, KLHDC10, ZNF155, NRDC, POLR3C, DTNB, PRR19, PGLS, DPP3, PABIR2, MYL12A, RGL2, GOLGA2P5, ANKHD1, NUDT22, TGM1, SERBP1, ASH1L, GM2A,
PLXNB3, SLC35F2, TLR1, GFOD1, LUZP1, ANKHD1-EIF4EBP3, DRC12, FAAH, MEGF6, NAA10, ZMIZ2, GMIP, HMGN3-AS1, TIAM1, CASP10, RNF39, ZSCAN31, PACSIN3, KIAA1671, STK38, CENPI, PRMT2, CCDC18, DNPEP, ACYP2,
POLD3, DHDDS, MED12, PTPRF, TPD52L1, TBC1D9B, IL27RA, PKN2, STK11IP, HIVEP1, ICOSLG, IKBKG, PPP4R3B, PPP1R11, QRSL1, AUNIP, COMMD9, CARMIL1, TAF11, LRP8, NFKBIZ, PHLDB3, IFRD1, ZNF329, EWSR1,
ISYNA1, ELP4, GNL1, BCL3, CLINT1, ZNF83, KCTD1, EXOC2, EVPL, PITHD1, VIPR1, SCYL1, TCIRG1, EOLA2, ZNRF1, SOS1, SMCHD1, FRK, DENND1B, CBL, SDF4, PITX1, TTC17, SEMA3F, NFIX,
AFG3L1P, ALG13, MTCP1, SNX15, SKIC2, CYP1B1, CNNM4, PRODH, ZNF625-ZNF20, NEURL1B, PSMB2, RAP2C, C22orf23, IQCE, INTS11, TRIM11, ATG5, TLR6, RCAN3, TMEM51-AS1, SNRNP200, SF3A1, CRYBG2, CSTF3, KLC2,
GCAT, GMNN, ARFGAP2, SELENOW, GK5, ATG4A, MGAT4A, INCENP, IBA57, MVD, C2CD2, STMN1, ZC3H18, PITPNM3, PWP2, ZNF836, GABPB2, ATG2A, USF2, KLHL26, CD109, PLEKHF1, DNASE1L1, ANK3, MRPS15,
MYL12B, CDC42EP4, TSEN34, ANKRD13C-DT, RREB1, PPP1R13L, ZFAND2B, PLEKHH2, TMEM45A, PPP2R5A, FAM111A, PDE8B, CMPK1, ECHDC2, PCAT6, TDP2, TRIM27, PTTG1, MIR3653, GCDH, CBY3, DNAJB1, SLC13A3, TAFAZZIN, RAB1B,
PRRG4, AZIN1, USF3, CEP350, DMWD, RBMX, CARD14, PTGES, DHTKD1, ADGRG1, ZNF436, LLGL2, HINT2, GPATCH1, E2F2, MPHOSPH6, C2CD3, ALG6, MMGT1, SYTL4, CCDC6, STOML2, PUS10, NOTCH2NLA, SULT2B1,
MEF2B, MIR877, PHEX, RBM41, ZNF274, PSMD8, DDX46, EHF, MAP3K11, TNFSF13, TUBGCP6, RAPH1, VAMP7, TCF25, SAXO4, ANGPTL6, EPHB3, MIR4321, CPSF7, SNORD125, HMGN3, FLNA, KIAA1217, CCDC150, BAG1,
DAXX, C2CD2L, TAF6L, SCNN1D, POLR1HASP, MRS2, OSBPL5, CD160, S100A16, SC5D, PABIR3, GNAI3, NBPF12, ZNF585A, DSP, FAM20B, CPEB4, MYORG, SLFNL1, C21orf58, SPTBN2, PPP1CA, TLE2, EHMT2, IL18BP,
LRTM3, ZMYM4, ZZZ3, SNHG1, RIMS3, NCOA1, BCAS2, TTC9C, SLC25A14, MXD1, AFG3L2, ZNF354A, INSR, DHRS1, SYT7, SIN3B, PPP2R1B, MYO18A, PPARA, DNAH10, MOV10, CUL9, PAFAH1B3, IFNGR1, LOC100652972,
ACCS, DDB1, ARHGEF19, MAML1, VPS9D1, GATD3, BLTP3A, VPS16, PPT1, TNFSF12-TNFSF13, CCDC120, GIPC1, SAMD4B, ALPK3, RTKN2, RELA, SNX7, PRAG1, RTN3, ZNF875, YRDC, PSMC3, FAM168B, ANKMY1, WIZ,
RRP1, TMEM185A, AFAP1-AS1, PLS3, PPP1R37, LINC00662, S100A14, AP1B1, AIF1L, PPP2R5D, STAC2, SLC27A1, TSPAN9, RUSC2, CDK10, MIR1915HG, ZXDA, PRR5-ARHGAP8, MTMR3, ZDHHC5, LOC100288778, AHR, KMT5B, ZNF223, GEN1,
TAF1C, INTS7, PLEKHA4, GNAO1

Low expression (772):
KCTD5, ANKS3, ROGDI, UBN1, UBALD1, ZNF500, GLYR1, TCF12, NUDT16L1, SMG8, HMOX2, ERCC4, MGRN1, EIF4G3, GTF2H2C_2, GTF2H2, MAPRE2, LOC145783, ITGA7, LYRM1, CDIP1, CTNNAL1, C15orf40, TLL2, LINC00926,
CHMP5, ZBTB20, CSNK1G1, ZNF275, GATAD1, LOC100130856, DCP1B, ARMCX6, TRIQK, SDAD1, FTL, LOC283788, SEM1, XRCC3, PRR13, RAB21, SNF8, FAM86EP, ATP5F1E, ZC2HC1A, LOC100134091, INTS6L, DNAJC14, NUDT7, AK3,
PARP11, PPP2R2D, BCYRN1, TPI1, BFAR, CHIC1, HNF1A, P4HA1, TMEM248, MBIP, SLMO2-ATP5E, TMEM209, SLC38A6, MSX1, ARHGAP17, MGAT2, RAMAC, C12orf43, PFDN5, GTPBP10, TBL2, SCN8A, JPX, AP5B1, RB1,
COLEC11, ZNF655, CDK4, IFI27L2, NUDT9, SMPDL3A, PCNX4, SMYD3, STX2, PMM2, ZNF639, RAP1B, MIR632, STARD3NL, MRPL27, ATP5F1EP2, PKD1L3, FLJ44635, CDC27, ELAC1, SCARB1, PRKAB1, PARP8, MED28, FGFR1OP2,
SRSF9, AASS, MAGI2, FRG1BP, MKS1, PTRH2, TANGO6, ARMCX3, TLK2, ZNF174, TRAF3, USP48, FABP5, UQCRB, UQCC1, UBFD1, NSMCE3, EME1, ANKRD24, HMG20A, SLIRP-OT1, ADPGK, SPMIP4, PPM1K, DCUN1D3,
PTCD2, METTL1, ZCCHC4, PROX2, UBE2N, CNPY2, INVS, RBM48, GATC, COPZ1, UTP23, RPS17, TYW1, MYDGF, MOSMO, ACAD10, BAIAP3, MARK3, DHRS7, MED4, USP13, TCEAL9, ABCA11P, TXNIP, SREK1,
PBDC1, EYS, ANKRD40, MYO15A, ZNF618, NME2, FAM216A, SMAD4, PLPP1, ABRAXAS2, SNX29, PAXIP1-AS2, ESD, TRIM68, SLC39A10, MESD, ZC3H12C, CHRD, SNX22, UQCR11, RCBTB2, CST3, YWHAG, TBR1, TM2D3,
BRSK2, SMUG1, APC2, TSEN2, BBIP1, MAP3K12, TSPAN31, ZNF92, TVP23B, MTRFR, MRPS27, PAK2, ZCRB1, RPL22, SUCLA2, MYO1F, PSMC1, SERF2-C15ORF63, LOC100335030, AP3S1, SELPLG, ZBTB25, MDS2, WWC2, FAM167A,
NDUFB8, AGPAT4, ZKSCAN2, KRIT1, DNAJC19, TCTN2, INTS14, ATG2B, MPI, NME1-NME2, RMDN1, QDPR, TAPT1-AS1, PPIB, GTF2H2C, PXMP4, BEX3, NSUN6, VASH1, ABCG2, LOC645405, NHLRC4, TBCCD1, TMEM120B, RPS2,
ASB8, NDUFA12, C8orf76, OCIAD1, LTB, APPBP2, COX6A1, METTL22, ZNF764, DNAL1, INTS2, RPLP0, BET1, PIP4P2, GABPB1, RPL34, MMP11, ZNF143, MANF, FAHD1, COASY, RABEPK, ABCF3, COL27A1, ZNF7,
ZDHHC4, CIDECP1, CDK17, ATPAF2, BBS10, ABHD14A, YEATS4, ZNF84, BTBD1, PET100, ZNF34, ZNF19, DNAJB11, IFT38, HSPA5, FEZ1, SLC26A10P, TMEM203, LPAR6, COPZ2, PMS2P5, LAPTM5, ACAP2, METTL6, SATB2,
USP30, TMEM97, ATP5MK, LRCH1, SERF2, CHURC1-FNTB, MIR1282, SNHG33, LMBR1L, HACD3, HVCN1, FAM133B, COPS2, TXNL4B, PMS2P4, FAM120B, LOC100506321, GNG10, DCTD, UBR1, LRRC70, ACSM3, SNRNP40, ABCD4, MASP2,
NSMAF, OS9, AEBP2, KICS2, VESTAR, IMPA1, SACS, XPC, P2RX6, TMEM245, WDR25, CEP20, SLC24A1, TBCA, TMEM68, DDN, UTP18, FLJ13224, TTYH2, STX16, NAV3, MECOM, TGS1, ELOC, SBF2-AS1,
STX18, SPOP, CEP290, SLC25A38, TBK1, TAF9, IGFBP7, ETFRF1, HSD17B11, UBE2R2, MRPL47, ATP6AP1L, LOC100289097, XPO6, NMT1, FXR1, MRPL10, MAX, LOC493754, RRP8, LOC257396, PLCB1, RBIS, KHDRBS3, RFK,
TMEM44-AS1, ABCC1, SDHAF3, PARN, ITGA1, PSD, PRMT3, FAR1, TMEM60, NOTUM, FNTA, AP3M2, SNX1, G6PC3, POLN, GTF2F1, SARNP, TMEM263, C12orf57, LCK, UBIAD1, ZNF668, ATP5MJ, TRMT5, TMEM128,
WIPF1, PARL, TBC1D19, ADIPOR2, CATSPERD, SPG11, MIR616, PYCR3, SPATA9, ATP8A1, ATP11C, UQCRC2, MTDH, XTBD1, MLEC, RCN3, LDHAL6A, GPR155, PEX12, TERF1, RAD51B, MICOS10, ANAPC5, TACO1, FCGRT,
MRPL46, SEC23A, RBM3, TMEM69, NEK9, ERBIN, ALG1L1P, RSL1D1, TAF10, HSPA6, ARPC3, PRDX3, CNTD1, TMCC3, TRIM54, LPCAT4, TCEAL8, TMEM208, STEAP1, MED30, ELAPOR2, DNAJC8, LOC145837, RPL35A, PDIA3,
TRPV2, GFM2, SERPINI1, WASHC5, SNRNP35, ARL8B, CTRL, THAP6, TADA2B, IRAK2, RAD17, MGC72080, SPCS1, SS18L2, DNAJC25-GNG10, PFKM, METTL27, SLIT2, MORF4L1, SLIRP, SMAD9, IST1, EIF5AL1, HYPK, COL6A1,
LRP4, ZMAT3, ISCU, VPS33B, C11orf58, ELP5, CEP126, CWC25, DISP2, DHFR2, GLIPR1, TMEM218, DNAAF19, NCKAP1L, SMARCD1, ABHD15, ACAP1, PROCA1, FAM234B, CRIPAK, PLXNC1, CYP2R1, PAXIP1, NDUFA8, CGRRF1,
NOP14-AS1, HCFC1R1, MIR1825, BLOC1S1-RDH5, DNAJC7, GOLIM4, HSPA4L, KIF17, RNF139, MIR611, CFAP221, L3MBTL3, TARS3, C6orf120, THUMPD3, SNORD16, OPLAH, LMBR1, STOML1, DDOST, EID1, C12orf76, FKBP10, COQ5, LSG1,
MRPL24, VCPKMT, MIR3682, MLH3, DPY19L2P2, SEC62, RPS27L, NAPRT, UAP1L1, EFCAB13, LIN52, RNASEK, RHOF, TSPOAP1-AS1, PRIMPOL, TM9SF3, LOC642441, ARL15, B4GALNT1, SLC39A14, UBE2Z, SMIM22, FBXW2, RGS11, VTN,
SELENOK, PIN4P1, LMAN1, ELOB, USP7, RPLP1, VKORC1L1, SNW1, GOLGA6L5P, RNF34, EIF4E, MUL1, FOXN3-AS1, CEP83, CERS5, VPS4A, GNAI2, CEP83-DT, KGD4, TMEM121, MTG2, CIAO2B, PALB2, POLR2M, USP50,
PIGV, EXOSC1, ELOVL6, PEX10, PDE3B, PLEKHA5, DEAF1, MPZ, BLOC1S1, WDR82, PARVB, ZNF770, NEDD8-MDP1, SENP5, MED12L, TMX1, NME1, SLC18A2, P3H3, VPS25, NECAP1, DNAJC30, PHC1, TMEM64, CYP27B1,
LOC100506302, SEC24D, SLC2A6, CD4, CCDC74A, MSANTD3, SDCBP, TRPC1, GTF2H3, PPP4R4, KRR1, ZNF189, DAD1, DPYSL3, SERINC4, VPS35L, KANSL1-AS1, MRPL45P2, RXYLT1, ZNF267, GDAP1, NPEPPS, ATG7, RNF2, NOM1,
PDF, LOC440028, MRPS23, DOK1, SNRPE, PDCL, BECN1, GLS, ASPHD2, INHBE, SCFD2, MT-TW, SEL1L, ARF3, LAMTOR3, YTHDF2, CCDC174, LARGE1, PAM16, PWP1, SRP14, PDZD7, ABI3BP, PELO, NEDD8,
KIZ, RNF181, WDR54, EMG1, EIF2AK4, ST6GALNAC4, PLAG1, TNFRSF1B, RN7SL2, KCP, RPL35, TSPAN12, TUBB4A, NDUFAF2, ZNF182, LOC100508329, SOCS4, DPY19L4, SHPK, ALKBH1, ZNF546, M6PR, VPS8, MND1, IL32,
SLC16A1, NDUFB9, MICOS13, CDC42, EXOSC4, TMEM256, PPID, ADAMTS6, SMYD5, ZHX1-C8orf76, ARMH4, TMEM220, RPS29, CRLS1, PRPF4, ZNF740, UGDH, CAPRIN2, SHISA5, CMBL, COG8, CCT2, TMT1B, SLC39A5, GPR179,
SDF2, RAB2B, THSD1, PCYT1A, LOC729088, ERO1A, EEF2K, RNF4, ANP32A, SLC35E3, INAFM2, THRA, NCR3LG1, ACTA2, ANP32CP, YARS2, NSMCE1, SMIM15, OIP5-AS1, DYRK4, NOXRED1, NDUFAF8, RAC3, TMED2, ZDHHC17,
LOC100129034, LOC100128908, EIF1, CKMT2-AS1, ST3GAL2, TTC21B, KIAA2013, FTCDNL1, PPP1R8, SLC7A7, PFDN4, CNOT2, PKD2, C1S, NRXN2, PARK7, TMEM67, MFAP2, FAM156A, SBNO1, ZC3H13, CORO7-PAM16, TMEM200B, MIX23, ITFG2,
C3orf38, LINC00910, IKBIP, PFDN2, HDGFL3, PRORP, MRPL52, CNIH1, DNM1L, FAM86JP, ZFR2, CTBP1-DT, SPAG9, SMU1, ZFYVE28, ATP8B2, LOC148413, COX18, ERLIN1, CD2BP2, PSMA1, LOC100507250, SCOC-AS1, MSANTD3-TMEFF1, PAQR8,
UBE3C, ZNF775, PSMB7, TP53TG1, XYLB, ZNF263, FAM87B, LOC646214, WDR89, LOC400099, NAP1L1, LOC100508408, WDR38, RPS20, MIR1292, OPRL1, FAM3C, DHRS4L2, RNF41, LOC401052, COL2A1, STX1B
